# hepatocyte proliferation

Organism: Rattus norvegicus
Source: Gene Ontology annotations
Aspect: biological process
Evidence codes: IDA direct assay; IEA electronic annotation; ISO sequence orthology; ISS sequence or structural similarity

The multiplication or reproduction of hepatocytes, resulting in the expansion of a cell population. Hepatocytes form the main structural component of the liver. They are specialized epithelial cells that are organized into interconnected plates called lobules.

Genes annotated directly (8):
- Cebpb (CCAAT/enhancer binding protein beta): involved in, IDA PMID:10635333; IEA; ISO
- Fgl1 (fibrinogen-like 1): involved in, ISS; ISO
- Il6 (interleukin 6): involved in, ISS; ISO
- Mki67 (marker of proliferation Ki-67): acts upstream of or within, ISO
- Notch2 (notch receptor 2): acts upstream of or within, ISO
- Prox1 (prospero homeobox 1): acts upstream of or within, ISO
- Rps6ka1 (ribosomal protein S6 kinase A1): involved in, ISS; ISO
- Tgfa (transforming growth factor alpha): involved in, IDA PMID:10635333; IEA; ISO

Identifier: GO:0072574
Parent terms: is a epithelial cell proliferation
